# heme biosynthetic pathway

Organism: Rattus norvegicus
Source: Rat Genome Database Pathway Ontology annotations
Evidence codes: IDA direct assay; IEA electronic annotation; IMP mutant phenotype; ISO sequence orthology; TAS traceable author statement

Those metabolic reactions involved in the biosynthesis of heme - an iron-containing compound where the iron is complexed within a porphyrin heterocyclic ring. There are several kinds of heme depending on the composition of their side chain. Heme serves as a prosthetic group for several classes of proteins that include hemoglobin and myoglobin, cytochromes, peroxidases, catalases and others.

Genes annotated directly (11):
- Alas1 (5'-aminolevulinate synthase 1): IDA PMID:16125296; IEA; ISO PMID:16839620; 1 more
- Urod (uroporphyrinogen decarboxylase): IDA PMID:10416273; IEA; ISO PMID:16839620; 1 more
- Hmbs (hydroxymethylbilane synthase): IDA PMID:1781034; IDA PMID:593266; IDA PMID:6694518; 5 more
- Fech (ferrochelatase): IEA; ISO PMID:16839620; ISO PMID:26785297
- Tspo (translocator protein): ISO PMID:26785297
- Cpox (coproporphyrinogen oxidase): IEA; ISO PMID:16839620; ISO PMID:26785297
- Alas2 (5'-aminolevulinate synthase 2): IEA; ISO PMID:16839620; ISO PMID:26785297
- Slc25a38 (solute carrier family 25, member 38): ISO PMID:26785297; ISO PMID:27476175
- Alad (aminolevulinate dehydratase): IEA; ISO PMID:16839620; ISO PMID:26785297
- Uros (uroporphyrinogen III synthase): TAS PMID:3327431; IEA; ISO PMID:16839620; 1 more
- Ppox (protoporphyrinogen oxidase): IDA PMID:3663105; IEA; ISO PMID:16839620; 1 more

Identifier: PW:0000218
Parent terms: is a heme metabolic pathway; is a iron utilization pathway
